ZNF273 (zinc finger protein 273)
Homo sapiens, ChEA3 tissue library, retina

Content: genes co-expressed with the factor in samples of this tissue

Co-expressed genes (300):
ZNF891, SFXN2, ADAT2, MTERF1, ZC3H8, SLC25A40, ABHD18, ACBD7, POLR1HASP, ZBTB8B, ZNF620, KLRG1, PLG, PPIP5K2, XRCC2, MTHFD2L, ACSBG1, TRNT1, ZNF619, GPALPP1, FLVCR1, ZBTB8A, TSEN2, C2orf92, KIN,
RTKN2, DRC8, LRRD1, TBC1D7, FER1L5, ZNF169, TEX35, RP11-484L7.2, AC024560.3, CLEC2D, CCDC90B, THAP6, RP11-484L7.1, IBA57, POU5F2, AC010980.2, TBCK, CCDC38, ABCB4, PGBD2, CEP43, ZNF37BP, RP11-111M22.2, SPP2, RHD,
RP5-1198O20.5, ESYT3, OAZ3, RP11-551L14.4, XKR4, MRPL42, MTCYBP14, LIN28A, CEP164P1, ALG9, PDE3B, PRDM14, PCDHGA8, PUS7L, AC010886.2, PINLYP, COX18, GPR83, LCN15, CFL1P1, C12orf56, TEX10, STK31, ANKUB1, RP11-308D16.2,
MMS22L, SAYSD1, ENPP7P8, ZNF445, TAMM41, AKR7L, C4orf17, CHRM5, INIP, TCEANC2, RPP14, AL365202.1, B4GALNT2, ODF2L, NUDT16L2P, MCM9, RP11-10O17.1, EFCAB10, PDE10A, ITPRIPL1, CEP162, NDUFAF6, SLC1A6, KHDC1, SMIM8,
CCDC150, METTL6, DNAH11, RP11-497H16.7, DELEC1, PLA2G4F, METTL8, SUCLG2P4, RP11-646I6.3, UBE3D, FIRRM, SPRYD4, NEK5, USP15, F2RL3, EFCAB3, GTF2IRD2, IRGM, AMD1P4, AC007040.11, DUSP19, SHPRH, SEPTIN7P2, RP11-820K3.3, ZDHHC15,
CTD-2206N4.4, FAM111B, BIN2P1, TECRL, ZNG1F, CYP1A2, ARHGEF38, ZNF788P, INTU, AP002962.1, RP11-64D22.1, SERPINA10, SLC25A34, RP11-453N18.1, CC2D2B, VENTX, SLC22A25, USP33, ZCCHC4, LAX1, AFG1L, SYT16, PACRGL, ZC3H12D, DLEU1,
FER, DNTTIP2, TMEM116, RP11-226E21.4, TMPRSS12, LHFPL5, SLC5A9, GLP1R, GATAD1, TIGD1, C9orf85, KLLN, POLR2J2, ATP6AP1L, NEU3, RP11-483G21.3, AC104304.4, GK5, GBP5, ZBTB25, MDM4, KCTD19, ZNF713, AKAP19, CFAP74,
RP11-617J18.1, RP11-313J2.1, NBEAP1, CIBAR2, TMEM213, ZNF286B, MED17, RP11-15J10.8, RPS6KA5, RP11-44D5.1, NOPCHAP1, DFFB, ZG16, ASPA, RP11-15G8.1, KIAA2012, HINFP, ZFP42, CTD-3006G17.2, SERTAD4BP, VWA5B1, C15orf40, LRRC74B, ZNF100, ZNF726,
FAM221A, HEMK1, GTSF1, WDR3, RP11-386I23.1, KPNA5, QTRT2, RNASEH2B, ZNF66, SAMD3, TTC34, SLC35A3, SPINK9, GUSBP5, PPHLN1, NUBPL, CATSPERB, ASB3, CATIP, HTR3B, KANSL1L, LINS1, LDHAL6CP, LHCGR, CLLU1,
ANGEL2, ZKSCAN3, CTD-2521M24.4, AVIL, RPAP2, TPTE2P2, RP11-568K15.1, CTCFL, CSPG4P12, CFAP251, CHRNA7, RP11-678L1.1, NANOG, MARCKSL1P2, CTD-2369P2.10, TERF1, PTGIR, LDHC, SPATA6L, SYCP1, C2orf81, EFCAB5, RP11-402K9.1, LTO1, SLCO4C1,
DUSP11, ARL10, PABPC1P11, ZNF471, RP11-229P13.2, FRA10AC1, PTPRVP, EFHC1, PCDHB1, FLG2, EP400P1, MCPH1, ZNF850, TMEM236, TVP23A, DTWD1, KIAA1328, AP4S1, ADGRD1, KATNAL2, RP11-203I2.2, SLC60A2, FAM241A, SRD5A1, RP11-536C10.3,
PTPN20, MPLKIP, ATP6V0A2, HLA-DOA, ALG14, SPMIP5, PCDHA9, HACD4, FAM180B, CYSLTR2, INSL6, ZNF19, AP003068.18, IGFL2, NBPF9, ZNF595, CMSS1, AC008914.1, DDHD1, ABHD1, NOX5, RP11-9J18.1, RP11-762H8.2, BNIP3P28, BET1
